ZNF418 (zinc finger protein 418)
Homo sapiens, ChEA3 tissue library, all tissues

Content: genes co-expressed with the factor in samples of this tissue

Co-expressed genes (300):
TPM3P6, TMA16P1, AQR, TMA16P2, DUSP11, CEP43, AC006483.5, ZNF140, ZNF417, CNKSR2, ADH5P2, SRSF10P1, MCEE, TNFSF4, RP11-175E9.2, RP1-290F12.3, RP11-149F8.3, ZNF814, ZNF567, ERGIC2, GPS2, NOAZFP, AKTIP, VPS45, ZSWIM1,
LLNLR-285B5.1, RP4-814D15.1, SLC25A14P1, PGAP1, JAKMIP2, ZNF382, NR2C1, ATP6V1G1P7, DOK5, NREP, UBXN2B, CD200R1, TPMTP1, AC019109.1, SP4, POLK, MTCYBP22, XRCC6P5, AC005795.1, CXADR, PCDHGA6, CCP110, TPM3P9, ANKRD10, HTR3C,
HMGB1P3, ZNF708, BMS1P16, P2RX5-TAX1BP3, CBX5, AARSD1, RP11-22C11.1, CWF19L2, ZNF121, TCF4, PCDHB2, DCAF13P2, RPL13AP17, FBXO30, CTD-2054N24.1, ZNF544, AK3P3, PPP4R3C, ZNF713, FNBP1L, MTND4P30, R3HCC1L, RO60, TIPE3, GTF2IP7,
ZNF100, AC007326.1, PTGES3L-AARSD1, PTP4A1P3, MBD5, FKBP3, BCLAF1P2, MTFR2, SLC30A2, RP11-307A17.2, TYW5, CTD-2583A14.10, ZNF33B, ZNF791, S100PBP, DNAAF10, SEPTIN7P6, UBAP1L, MTF2, ZNF195, N4BP2L2, PTBP2, HINFP, ZNF879, CTC-281F24.3,
ZNF677, FANCL, SCAPER, AC073072.1, ZNF454, BBIP1, KLRC1, KMT2E, FANCM, SPINK2, RANBP17, RP1-217P22.2, BGLAP, ZNF662, TET1, MYL6BP1, RP11-798K23.5, RBM4, ZNF486, NLGN4Y, ZKSCAN2, KB-226F1.4, NOP56P3, WSB1, ZNF570,
SLC25A53, KLRB1, SOX4, NUDT6, FUT9, FBXL12, HNRNPH1P1, DYNAP, TRBVB, MESP2, ZNF93, ATXN7L3B, DRC8, SUN3, SNX18P10, AC007395.4, TAF7, ZNF519, MCM9, RP11-834C11.12, AC016712.1, ZNF790, ZNF91, MED6, GSTA4,
CTD-2206N4.4, PTH2R, CDH2, CFAP92, KLHL7, SSBP2, ZC3H12B, UTY, COX11P1, WNK3, ZNF559, RP1-76C18.1, ATG10, SKIL, ADGRB3, USHBP1, ZNF99, MBD4, ADGRD2, CTB-167G5.6, CREB1, BMS1P12, AC009967.3, ZNF34, RP4-635E18.9,
ZNF26, TAF9P3, FARSB, NASP, ZNF253, TEKT4P2, ATP6AP1L, STMN1, PCYT1B, TUBA1A, PLEKHD1, ZNF254, ARGLU1, ZNF586, SNX18P25, ZNF738, TCF23, ACTG1P24, USP6NL, ZNF138, TRMT13, TCEAL3, TTLL5, FCF1P6, POLR2J2,
CECR7, FRMPD3, ZNF782, CRYZL1, ZNF286A, PAIP2, HMGB1, HNRNPDL, NUP43, CEACAM22P, ENAH, HMGN1P10, ZNF462, ARL17B, GABRB3, ATF7IP, ETAA1, SCAI, RP11-196I18.3, GPAA1P2, SPRYD7, LRRIQ4, RP11-529A4.4, RP11-362F19.2, CTD-2369P2.10,
ATP6V0A2, SKIDA1, KRT42P, ZDHHC15, ZNF826P, ODF2L, MRPL3, CFL1P1, SIGLEC8, ZC4H2, MAGED4B, PAAF1, NDE1P2, BRD8, GLB1L3, TMEM67, SERBP1P3, NXNL1, HNRNPH2, C1DP1, ATXN10, KLHL23, SAMD7, EIF1B, GDAP1,
RCN2, RP11-304C12.4, MCHR2, CCDC90B, CYB5R5, KRT18P24, ZNF649, UBA3, BCL2L13, RP11-646I6.3, CEP57, UBE2V2, EXD1, COA1, AASS, KNTC1, CD200R1L, RP11-619A10.1, WASF1, ZNF774, GRK1, MORF4L1, DCAF17, EML1, RP11-586D19.1,
XRCC2, MLLT11, BRD3, NUP54, HELLS, FZD3, OTUD6A, GALNT16, OSGEPL1, BEX3, FEZ1, ZNF730, PRIMPOL, RBBP4, SPAG16, TUBB2B, SEPTIN7, GLOD4, AGK, CBR4, STARD3NL, SRP9, ARSF, ZNF555, HACD3
